CTD Gene-Disease Associations
Organism: Homo sapiens
Source: Harmonizome
Disease-gene interactions from manually curated literature

## Neuropathy, Distal Hereditary Motor, Type IIA
Genes: HSPB8

## Neuropathy, Distal Hereditary Motor, Type VIIA
Genes: SLC5A7

## Sensory ataxic neuropathy, dysarthria, and ophthalmoparesis
Genes: POLG

## Vulvar Neoplasms
Genes: CYP1A2, HPRT1

## C SYNDROME
C syndrome is a rare multiple congenital anomaly/intellectual disability syndrome characterized by trigonocephaly and metopic suture synostosis, dysmorphic facial features, short neck, skeletal anomalies, and variable intellectual disability. (Orphanet Rare Disease Ontology, Orphanet_1308)
Genes: CD96

## CHOLESTEROL LEVEL QUANTITATIVE TRAIT LOCUS 1
Genes: CLQTL1

## ECTOPIA LENTIS 1, ISOLATED, AUTOSOMAL DOMINANT
Genes: FBN1

## Odontoonychodermal dysplasia
Genes: WNT10A

## Hypoglycemia, leucine-induced
Genes: ABCC8

## Short QT Syndrome 1
Genes: KCNH2

## Leukocyte Adhesion Deficiency, Type III
Leukocyte adhesion deficiency type III (LAD-III) is a form of LAD (see this term) characterized by both severe bacterial infections and a severe bleeding disorder. (Orphanet Rare Disease Ontology, Orphanet_99844)
Genes: FERMT3

## Spastic paraplegia 11, autosomal recessive
Genes: SPG11

## Sarcoma, Alveolar Soft Part
Genes: ASPSCR1

## Myopia 9
Genes: MYP9

## Prostate Cancer, Hereditary, 10
Genes: HPC10

## Atrial Septal Defect 1
Genes: ASD1

## Arrhythmogenic Right Ventricular Dysplasia, Familial, 10
Genes: DSG2

## IMMUNODEFICIENCY-CENTROMERIC INSTABILITY-FACIAL ANOMALIES SYNDROME 1
Genes: DNMT3B

## Hypoplastic Left Heart Syndrome
A congenital heart disease characterized by abnormal development of the left-sided structures of the heart. (Human Disease Ontology, DOID_9955)
Genes: GJA1

## Pancreatitis, Alcoholic
Genes: PTHLH

## Polycythemia, primary familial and congenital
Genes: EPOR

## Atrial Fibrillation, Familial, 5
Genes: ATFB5

## Snyder Robinson syndrome
Snyder-Robinson syndrome (SRS) is an X-linked intellectual disability syndrome, including also hypotonia, an unsteady gait, osteoporosis, kyphoscoliosis and facial asymmetry. Severe generalized psychomotor evolving to moderate to profound global intellectual disability is also observed. (Orphanet Rare Disease Ontology, Orphanet_3063)
Genes: SMS

## X-Linked Combined Immunodeficiency Diseases
Genes: IL2RG

## Orofacial Cleft 4
Genes: OFC4

## Aniridia cerebellar ataxia mental deficiency
Genes: PAX6

## Leber Congenital Amaurosis 13
Genes: RDH12

## Hypotrichosis
A hair disease that is characterized by sparse hair on the scalp resulting from abnormal hair follicle development and has_material_basis in mutations in proteins involved in hair growth, division or proliferation of cells within hair follicles. (Human Disease Ontology, DOID_4535)
Genes: LPAR6, DSG4, LIPH

## MITOCHONDRIAL DNA DEPLETION SYNDROME 4B (MNGIE TYPE)
Genes: POLG

## Cataract, Autosomal Recessive, Early-Onset, Pulverulent
Genes: CTPL1

